Meningiomas, Multiple
Homo sapiens, Enrichr library DisGeNET

Set type: genes associated with a disease
Resource: https://www.disgenet.org

Genes (20):
AKT1 ALAD BAP1 CST3 CSTB CTSL EPB41L3 HES1 HOXA10 HOXA7 MLLT10 MN1 NF2 PDGFB PGR PTEN SMARCB1 SMARCE1 SMO SUFU
